Compounds and their targets, Probes & Drugs
Organism: Homo sapiens

PD172688: BRD4 (biochemical pActivity 7.17; cellular pActivity 7.17)
BAY1238097: BRD4 (biochemical pActivity 7.2)
PD145009: BRD4 (biochemical pActivity 7.22)
PLK1/BRD4-IN-3: BRD4 (biochemical pActivity 7.23); PLK1 (biochemical pActivity 6.9); BRDT (biochemical pActivity 6.61)
PD172693: BRD4 (biochemical pActivity 7.24; cellular pActivity 7.24)
JQ-1 carboxylic acid: BRD4 (biochemical pActivity 7.27)
TAF1-compound 31: BRD4 (biochemical pActivity 7.31)
BD-764: BRD4 (biochemical pActivity 7.32; cellular pActivity 7.49); BRD2 (biochemical pActivity 6.65; cellular pActivity 6.85); BRD3 (biochemical pActivity 6.92; cellular pActivity 7.03)
PROTAC BRD4 Degrader-1: BRD4 (biochemical pActivity 7.38; cellular pActivity 7.38)
PD144641: BRD4 (biochemical pActivity 7.39; cellular pActivity 6.92)
PD081289: BRD4 (biochemical pActivity 7.43); PLK1 (cellular pActivity 9.28)
PD144637: BRD4 (biochemical pActivity 7.43; cellular pActivity 6.66)
PD144644: BRD4 (biochemical pActivity 7.43; cellular pActivity 7.12)
PD084067: BRD4 (biochemical pActivity 7.52); TAF1 (biochemical pActivity 7.0); PLK1 (cellular pActivity 9.08)
PD144636: BRD4 (biochemical pActivity 7.52; cellular pActivity 6.75)
PD172691: BRD4 (biochemical pActivity 7.52; cellular pActivity 7.38)
BRD4 Inhibitor-20: BRD4 (biochemical pActivity 7.64); BRD2 (biochemical pActivity 7.68)
PD141903: BRD4 (biochemical pActivity 7.65; cellular pActivity 7.65)
PD141904: BRD4 (biochemical pActivity 7.66; cellular pActivity 7.66)
BET-BAY 002: BRD4 (biochemical pActivity 7.7)
BET-BAY 002 (S enantiomer): BRD4 (biochemical pActivity 7.7)
Isoxazole-based bicyclic compound 1: BRD4 (biochemical pActivity 7.74)
PD172698: BRD4 (biochemical pActivity 7.74; cellular pActivity 7.74)
PD144627: BRD4 (biochemical pActivity 7.77; cellular pActivity 7.04)
PD144629: BRD4 (biochemical pActivity 7.77; cellular pActivity 7.34)
PD141905: BRD4 (biochemical pActivity 7.81; cellular pActivity 7.81)
BET bromodomain-IN-5: BRD4 (biochemical pActivity 7.85)
PNZ5: BRD4 (biochemical pActivity 7.85)
PROTAC BRD4 Degrader-2: BRD4 (biochemical pActivity 7.85; cellular pActivity 7.85)
TMX458: BRD4 (biochemical pActivity 7.87)
PROTAC BET Degrader-10: BRD4 (biochemical pActivity 7.88); CRBN (biochemical pActivity 7.88); DDB1 (biochemical pActivity 7.88)
PD172699: BRD4 (biochemical pActivity 7.88; cellular pActivity 7.88)
PD144634: BRD4 (biochemical pActivity 7.8; cellular pActivity 6.55)
PD144628: BRD4 (biochemical pActivity 7.96; cellular pActivity 7.25)
PD144624: BRD4 (biochemical pActivity 7.96; cellular pActivity 7.4)
PD172701: BRD4 (biochemical pActivity 7.98; cellular pActivity 7.98)
Alobresib: BRD4 (biochemical pActivity 8.04)
PD144635: BRD4 (biochemical pActivity 8.0; cellular pActivity 7.12)
BI 894999: BRD4 (biochemical pActivity 8.1)
BET-IN-14: BRD4 (biochemical pActivity 8.19; cellular pActivity 8.27)
